# positive regulation of mapk cascade

Organism: Homo sapiens
Source: Harmonizome dataset GO Biological Process Annotations 2015
Set type: biological process

Any process that activates or increases the frequency, rate or extent of signal transduction mediated by the MAPK cascade. (Gene Ontology, GO_0043410)

Genes (407):
ARRB2, NRP1, OPRM1, EDN1, MAPK11, SDCBP, FZD5, KIT, MAPK14, CD36, ARRB1, GAREM1, IL26, ALOX12B, RARA, TRAF7, ZEB2, AXIN1, MAPKAPK3, PDE6H, FZD7, TNF, CAV2, TNFRSF11A, PLA2G1B,
PIK3CB, KITLG, HTR2A, ADRB3, PIK3R6, ARL6IP5, WNT16, MAPKAPK5, DSTYK, SPRY2, CCL19, MAP4K1, DUSP15, RYK, PDE5A, FPR1, TGFB1, FGFR2, KDR, MAP2K4, AJUBA, PROK1, MAPK8IP3, GCG, MAP3K11,
MEF2C, BMP4, HGF, EFNA1, FGFR3, YWHAB, CRK, CD81, CD27, EZH2, DRD4, MAPK1, TGFA, ZNF622, NOD1, NENF, MINK1, NPNT, CCL21, IQGAP3, MDFIC, GPER1, GNAI2, S1PR2, HIPK2,
TEK, ARHGAP8, RIPK2, ERCC6, TRIM5, UNC5CL, CSK, ITGB1, LEP, F2R, TAB1, GPR37, NTRK1, ILK, FLT1, SRC, FRS2, HMGCR, GRM5, MAP2K7, LTBR, SCIMP, FLT3, LAMTOR2, IGF2,
ADORA2B, BRAF, DUSP19, DAXX, SOX2, WWC1, FGF9, F2RL1, MAP2K2, ERBB4, HTR2B, MET, ADRA1B, PRKCZ, CDC42, MAP3K8, PAK3, GRM4, FFAR4, IRAK1, MAGI3, BANK1, ANGPT1, C5AR1, PRKCA,
TLR4, FGF2, WNT7B, CSPG4, TLR9, FGF20, PLCE1, CD24, EGF, VANGL2, ADAM9, KLB, GAB1, FGFR1, PLCB1, SEMA4C, MAP3K19, LPAR1, TP73, RPS27A, TLR3, WNT7A, IGFBP3, CYSLTR2, TRAF2,
PDGFRA, MUC20, IGFBP4, FGF21, P2RX7, NEK1, TGFB3, IGF1R, AGT, RAP1A, TRAF6, GHR, FGF19, SAA1, SPAG9, DIRAS1, S100A12, MAP3K9, ERP29, IKBKG, GADD45G, MAP3K15, EDN3, CRIPTO, SOD1,
INSR, DRD2, MAP3K2, MAP3K10, XDH, DNAJC27, WNT5A, MADD, GPR55, CAMK2D, ITGA1, MAP3K7, TFF2, ADAM8, MAP3K4, AVPI1, PIK3CG, ALK, MAP2K6, FGF18, MAPK8IP2, CCN2, MAP2K1, MDFI, PDE6G,
PTPN11, PLCG1, ABL2, ABCA7, PKN1, SEMA7A, THBS1, TNFSF11, KL, KSR1, EPHA8, LPAR3, MAP2K5, RASGRP1, ADRB2, EDA2R, CDK10, CD74, SYK, MAP3K20, TREM2, CHI3L1, CSF1R, MAPK10, SORBS3,
RAPGEF1, ADRA1A, TGFBR1, SBK2, CARD9, GNG3, LRRK2, FGF10, PLA2G2A, NOD2, MAP3K21, ATP6AP1, ADRA2A, NTRK3, NDRG4, GCNT2, VEGFA, FZD10, MAPK3, KIDINS220, TAOK1, MAGED1, IL1RN, CCL3, UBB,
PLA2G5, LIF, ALOX15, P2RY1, CCR1, NRK, BIRC7, RAPGEF2, FGG, SERPINF2, PSEN1, MOS, JAK2, SASH1, MT3, PAK1, MAP3K12, RAP1B, UBA52, GHRL, BMPER, TLR6, GADD45A, MAP3K13, TENM1,
MID1, TIRAP, EREG, FGF4, EGFR, GLIPR2, PRKD2, RAF1, CARTPT, TBX1, PRKAA1, C1QTNF1, MAPKAPK2, IL11, PYCARD, PXN, OSM, NGF, CCR7, MAP3K3, FGF23, LPAR2, MIF, TPD52L1, TRAF4,
FGB, TAOK2, LAMTOR1, MYDGF, S100A7, SHC2, MUL1, IRAK2, MAP2K3, IGF1, CD44, STK3, CD40, GPR37L1, CAVIN3, GPR183, PIK3R5, IL6, NODAL, GAS6, DCC, PDGFA, MAP3K1, ADRA2C, NOX1,
ADORA1, SSTR4, FGF1, FGFR4, FBXW7, KRAS, HRAS, MST1R, TAOK3, PRKCE, ANKRD6, C1QTNF2, CXCR4, CDK1, NEK10, TIMP2, MAP3K5, PELI2, INS, C5AR2, GADD45B, MAP4K5, NOX4, ICAM1, GRM1,
THPO, FGA, DVL3, CDH2, TAB3, DBNL, RIPK1, EIF2AK2, IL1A, CCNQ, FZD8, HTR2C, TGFB2, FLT4, CDON, PROK2, KISS1R, PDCD10, NTF3, ADCYAP1, MAP3K14, DIRAS2, STK25, EPGN, MAP4K2,
BMP2, MAP3K6, FZD4, NTRK2, ABL1, CRKL, TNIK, UBC, ERBB2, CTNNB1, DAB2, NRAS, ACKR3, CIB1, EPHA4, FCER1A, EDNRA, PDGFB, DVL2, GH1, C5, PTK2B, TAB2, HACD3, ELANE,
IL1B, PDGFRB, DIXDC1, DUSP22, DAB2IP, SHC1, ADRA2B

Link: http://amigo.geneontology.org/amigo/term/GO:0043410
